Lsm2-8 complex
Arabidopsis thaliana, Gene Ontology annotations

A heteroheptameric, nuclear protein complex composed of Lsm2, Lsm3, Lsm4, Lsm5, Lsm6, Lsm7, and Lsm8, or orthologs thereof, that selectively binds to snRNAs, in particular U6 or U6atac snRNAs, and also to unspliced transcripts localized within the nucleus.

Identifier: GO:0120115
Parent terms: is a Sm-like protein family complex
Aspect: cellular component
Evidence codes: IBA biological aspect of ancestor; IEA electronic annotation; IMP mutant phenotype

Genes annotated directly (9):
- emb1644 (Small nuclear ribonucleoprotein family protein): part of, IMP PMID:23620288
- EMB2816 (Small nuclear ribonucleoprotein family protein): part of, IMP PMID:23620288
- LSM2 (Small nuclear ribonucleoprotein family protein): part of, IMP PMID:23620288
- LSM3A (Small nuclear ribonucleoprotein family protein): part of, IMP PMID:23620288; IEA
- LSM3B (Small nuclear ribonucleoprotein family protein): part of, IMP PMID:23620288; IEA
- LSM6A (Small nuclear ribonucleoprotein family protein): part of, IMP PMID:23620288; IEA
- LSM6B (Small nuclear ribonucleoprotein family protein): part of, IMP PMID:23620288; IEA
- LSM8 (Small nuclear ribonucleoprotein family protein): part of, IMP PMID:23620288
- SAD1 (Small nuclear ribonucleoprotein family protein): part of, IMP PMID:23620288; IBA
